CTCF (CCCTC-binding factor)
Homo sapiens, TransmiR v3, literature

Repressed microRNAs (4):
- hsa-mir-137: HEK-293 T;KYSE150;Eca109, ChIP; PMID 33685449
- hsa-mir-375: PMID 20978187, 23056006
- hsa-mir-127: PC-3;C4-2B, ChIP, Luciferase reporter assay; PMID 31562641
- hsa-mir-383: HEK-293T, ChIP; PMID 35927544

Regulated microRNAs, direction not stated (8):
- hsa-mir-294: PMID 23056006
- hsa-mir-291b: PMID 23056006
- hsa-mir-293: PMID 23056006
- hsa-mir-295: PMID 23056006
- hsa-mir-125b-1: PMID 23056006
- hsa-mir-290: PMID 23056006
- hsa-mir-291a: PMID 23056006
- hsa-mir-292: PMID 23056006
